# protein autoprocessing

Organism: Candida parapsilosis CDC317
Source: Gene Ontology annotations
Aspect: biological process
Evidence codes: IEA electronic annotation

Processing which a protein carries out itself. This involves actions such as the autolytic removal of residues to generate the mature form of the protein.

Genes annotated directly (1):
- KEX2 (kexin): acts upstream of or within, IEA

Identifier: GO:0016540
Parent terms: is a protein processing
